Organism: Homo sapiens
Source: ChEA3 tissue library, upper GI
Content: genes co-expressed with the factor in samples of this tissue

Co-expressed genes (300):
SLC2A4RG, IRAK1, CAPN1, ITGB4, UNC13D, MYOF, G6PD, MYH9, EGFR, TSSK6, TDRD7, MSN, SCD, PKM, COL17A1, FASN, EIF4H, RANGAP1, RP11-500M8.7, SLC1A5, SPR, PRNP, AGRN, GMEB2, ULBP3,
GJA3, TLX1, MARS2, RP11-262H14.5, INHA, RAPGEF1, MFN2, MMP14, TPM3, GEMIN8P4, RP11-603B24.2, EIF3B, TIGD3, LMNA, KCNJ5-AS1, ALDOA, VAX2, PSPHP1, SLC25A5P5, RP5-961K14.1, HOXD11, KLK6, FLII, ATP1A1, CDC25B,
SRP9P1, AHCY, SSTR5, ALX4, PFN1, HOXC13, MTSS2, ARHGEF5, EIF3C, NEK2P4, RP11-5P18.10, C1QL4, OAS3, BNIP3P11, ALG1L6P, AC018641.7, UGT1A3, YWHAG, PSKH1, SENP3, CCDC71, MTX1LP, SLC9A3P2, FERMT1, HDGF,
LAMA5, PDIA3, PAX7, ANXA2P1, ATP5F1B, EIF4G1, MARS1, EIF5A, HMX1, DUSP5P1, GTF2IP5, KRT9, PPIAP9, CDH3, CARM1, TP53TG5, CS, POM121, CHMP4B, POLR2A, PXN, HOXD12, RP11-565P22.6, FAM53A, ILRUN,
RP11-989E6.13, CCT5, PKDREJ, DLST, RP11-343C2.11, GARS1, CRYBB2, ISY1-RAB43, ICMT, PADI3, ABHD17AP4, MYBL2, PPP1R26, SUMF2, XRCC6P2, VOPP1, CCT3, ANKRD52, GOT2, RPS6KA4, WNT3A, GAA, UGT1A6, AL021546.6, RP11-598P20.3,
PRPS1P2, RP11-146E13.5, ADGRG1, P4HB, AC090945.1, KRT18P28, FOXM1, AJUBA, TRRAP, EIF4G2, IQCJ-SCHIP1, ARTN, LMNB1, UBQLN1, TSSK5P, LGALS3BP, YWHAZP2, SHB, WNT7B, TEX19, PITRM1, RCC2, LHX3, RP4-730K3.3, ACSL3,
ACTR2, SACK1H, CYP26C1, RANP1, AARS1, AEN, PCNPP1, AC002985.3, TAGLN2, LDHA, FIBCD1, NSUN2, EEF1A1P16, ATXN1L, ANXA2, DEFB126, ADRM1, TBC1D2, ARHGDIA, BNC1, RPN2, OXCT2, EFNA2, ARF3, ANXA8,
LAMP1, HSFX1, PLEKHA8, CHTF8, CTSZ, NUTM2F, ADRA1B, CHCHD2, KRT8P14, IARS2, SSU72L5, HSPE1P3, YBX1P2, HMGA1P8, PYGL, B4GALT5, NKX1-2, ZNF768, ITGA6, TVP23C-CDRT4, SRC, ELF4, HSPA9, FAM201B, RP11-1223D19.5,
NUP210, SF3B3, KLK14, ZNF488, RP11-540B6.2, SAPCD2, NUTM2G, CYP2F2P, ATP2A2, SRXN1, UBQLN4P1, KRT74, POTEF, YTHDF1, KPNA2, VSTM5, BOP1, HTR6, RP11-274B21.4, LRFN4, RP11-571M6.15, USP32P3, EMX1, HOXC10, RP11-216L13.21,
HTATIP2, FSCN1, PGAM1, RP4-641G12.4, CHRM4, RP11-108O10.8, NECAB2, RP11-550F7.1, CAPRIN1, PSMD2, FLNB, NSMF, EN1, RAB35, CNOT1, HNRNPA1P26, AC078899.1, CCT6A, RP1-4G17.5, ANAPC2, AC005336.4, HOXD13, KRT8P13, TOP1MT, MYO1E,
TPX2, ANLN, APH1A, WNT10A, VCP, HMGA1, SSU72L2, KRT87P, INTS1, HNRNPA1P59, TRIP13, UBE3C, GOLGA8K, TPD52L2, GAPDH, IQGAP1, PLS3, POLD2P1, ATP5MF-PTCD1, ELFN2, XRCC6, NACC1, WNT8B, GANAB, PCK2,
SH2D2A, SLC7A8, RP11-80H5.5, TOR4A, RP11-577H5.5, CHCHD2P8, LRRC59, RP11-61N20.3, TEKTIP1, HOXC9, RPS2P5, RP3-323B6.1, KRT7, CSE1L, RP11-458F8.1, MYBBP1A, ZNF572, GAPDHP38, PFKP, ANKRD63, IARS1, ESPNL, KLK4, TMED10P2, RP11-34P13.16

Transcription factor: TRAFD1 (TRAF-type zinc finger domain containing 1)
